pronucleus
Mus musculus, Gene Ontology annotations

The nucleus of either the ovum or the spermatozoon following fertilization. Thus, in the fertilized ovum, there are two pronuclei, one originating from the ovum, the other from the spermatozoon that brought about fertilization; they approach each other, but do not fuse until just before the first cleavage, when each pronucleus loses its membrane to release its contents.

Identifier: GO:0045120
Parent terms: is a nucleus
Child terms with annotated genes: female pronucleus (10); male pronucleus (8)
Aspect: cellular component
Evidence codes: IDA direct assay

Genes annotated directly (15):
- Aurka (aurora kinase A): located in, IDA PMID:14695913
- Blm (Bloom syndrome, RecQ like helicase): located in, IDA (part of animal zygote) PMID:17982445
- Cenpf (centromere protein F): located in, IDA (part of germ cell of ovary) PMID:10373470
- Eed (embryonic ectoderm development): located in, IDA PMID:12900441
- Ezh2 (enhancer of zeste 2 polycomb repressive complex 2 subunit): located in, IDA PMID:12900441
- Hnf1a (HNF1 homeobox A): located in, IDA PMID:16880268
- Hnrnpc (heterogeneous nuclear ribonucleoprotein C): located in, IDA (part of animal zygote) PMID:7768196
- Hnrnpl (heterogeneous nuclear ribonucleoprotein L): located in, IDA PMID:7768196
- Hsf1 (heat shock factor 1): located in, IDA (part of animal zygote) PMID:14766729
- Ncapd2 (non-SMC condensin I complex, subunit D2): located in, IDA PMID:12082153
- Plcz1 (phospholipase C, zeta 1): located in, IDA PMID:18322275
- Rad50 (RAD50 double strand break repair protein): located in, IDA (part of animal zygote) PMID:17982445
- Taf1 (TATA-box binding protein associated factor 1): located in, IDA PMID:16822332
- Tbp (TATA box binding protein): located in, IDA PMID:16822332
- Tcl1 (T cell lymphoma breakpoint 1): located in, IDA PMID:12181493

Further genes annotated to more specific terms (9):
Akap8 Cbx1 Ccna2 Dppa3 Mettl23 Rif1 Slc2a1 Stpg4 Tet3
